Compound: opioids
Species: Homo sapiens
Database: DGIdb

Targets (31):
- ADGRV1 (adhesion G protein-coupled receptor V1): PharmGKB
- BDNF (brain derived neurotrophic factor): PharmGKB
- BDNF-AS (BDNF antisense RNA): PharmGKB
- CLCC1 (chloride channel CLIC like 1): PharmGKB
- CNIH3 (cornichon family AMPA receptor auxiliary protein 3): PharmGKB
- CRYBG2 (crystallin beta-gamma domain containing 2): PharmGKB
- CYP1A2 (cytochrome P450 family 1 subfamily A member 2): PharmGKB
- CYP2A7P1 (cytochrome P450 family 2 subfamily A member 7 pseudogene 1): PharmGKB
- CYP2C9 (cytochrome P450 family 2 subfamily C member 9): PharmGKB
- DBH (dopamine beta-hydroxylase): PharmGKB
- EXOC4 (exocyst complex component 4): PharmGKB
- FAAH (fatty acid amide hydrolase): PharmGKB
- GABRB3 (gamma-aminobutyric acid type A receptor subunit beta3): PharmGKB
- GAL (galanin and GMAP prepropeptide): PharmGKB
- GNB3 (G protein subunit beta 3): PharmGKB
- HNF1A (HNF1 homeobox A): PharmGKB
- IL17A (interleukin 17A): PharmGKB
- LKAAEAR1 (LKAAEAR motif containing 1): PharmGKB
- MCOLN1 (mucolipin TRP cation channel 1): PharmGKB
- MUC16 (mucin 16, cell surface associated): PharmGKB
- PDE3A (phosphodiesterase 3A): PharmGKB
- POM121L2 (POM121 transmembrane nucleoporin like 2): PharmGKB
- RGS19 (regulator of G protein signaling 19): PharmGKB
- RHBDF2 (rhomboid 5 homolog 2): PharmGKB
- SLC18A2 (solute carrier family 18 member A2): PharmGKB
- TACR3 (tachykinin receptor 3): PharmGKB
- TAOK3 (TAO kinase 3): PharmGKB
- TNF (tumor necrosis factor): PharmGKB
- ZNF165 (zinc finger protein 165): PharmGKB
- ZNF568 (zinc finger protein 568): PharmGKB
- ZNF804A (zinc finger protein 804A): PharmGKB
